Organism: Homo sapiens
Source: miEAA, NPInter mature

microRNAs (3):
hsa-miR-3529-5p hsa-miR-424-5p hsa-miR-103a-2-5p

microRNA set: RN7SKP160
